# mechanoreceptor differentiation

Organism: Caenorhabditis elegans
Source: Gene Ontology annotations
Aspect: biological process
Evidence codes: IMP mutant phenotype

The process in which a relatively unspecialized cell acquires specialized features of a mechanoreceptor, a cell specialized to transduce mechanical stimuli and relay that information centrally in the nervous system.

Genes annotated directly (1):
- mec-17 (Alpha-tubulin N-acetyltransferase 1;N-acetyltransferase domain-containing protein): involved in, IMP PMID:8187641

Identifier: GO:0042490
Parent terms: is a neuron differentiation
